# CAL51

Organism: Homo sapiens
Source: Harmonizome dataset DepMap CRISPR Gene Dependency
Set type: cell line
Association: gene-cell line associations by sensitivity of cell line to gene knockdown
Measurement: relative cell proliferation

Genes (413):
MAPK12, SOX17, IER5L, KCTD6, RRAS2, MECOM, DPH7, DENND1A, OR2T12, TCEA1, RABL2B, ZNF891, NXN, MALSU1, OSGEPL1, ARID1B, OR2F2, ZNF544, PHF10, ZMYND11, GDI2, TCAF1, GZMM, RSF1, NUDT11,
ZEB1, GSTCD, RAD54L2, NSD2, ISOC1, UACA, NECTIN3, MTERF4, ROPN1, DPH5, NUTM2F, ACAP3, NSUN3, YBEY, CLOCK, STEAP3, CREB3L2, SMAD7, ZNF837, KIF1C, CCNF, PKNOX2, ZNF10, RPL22L1, TXN2,
ACR, ANHX, FAM53A, OR2A2, ZFP1, PIGQ, ZMYM3, AGO2, ZBTB45, INPPL1, CALR, CEMP1, KRTAP5-10, MYO1B, GATA6, F11R, ZNF672, MTO1, OR4C13, PRKCI, WDR90, ZWILCH, DNAAF5, IFT70A, MZF1,
RNASEH1, ECSIT, RBFA, MECR, C8orf34, H4C6, COX15, TMEM129, DIP2A, ADCK2, A1BG, GALR2, MRTFA, S100A3, COQ3, EGFL7, ASF1A, SCO2, FAM86B2, DUSP28, TPSAB1, USP6NL, GLIS3, ASH1L, ARHGAP4,
MPG, ZNF567, MCAT, RMND1, BSG, SETD4, SLK, OR2H1, PPP1R35, MEX3B, FCHO2, CLPS, C1orf159, PUM1, MTAP, DEFB126, LIPT1, LIPT2, LARP1, NFU1, PPP1R37, H1-4, CMTM6, HDIP1, FH,
C1QTNF9, UGDH, PARD6B, PDSS2, IRF7, CCDC50, KRTAP6-1, RIC8A, GTPBP8, PINX1, MTCH2, ITGB1BP2, MTIF2, COLQ, MICOS13, VPS9D1, MRM3, MDM4, NME3, UGT2A3, AGPAT5, DRC1, IL18, ZNF728, B3GAT3,
PARN, ZNF622, USP16, ZNF584, COQ7, MTG1, POLE4, AKTIP, ACAD9, NUP42, NME6, UROS, NF2, RB1CC1, CBARP, USP54, PRAMEF12, RHBDF1, NEIL3, PAX8, DACH1, ZNF81, NCAN, RFX3, EVPL,
LGALS7B, BACH1, CSNK1G2, ZC3H7B, ANO8, OXSM, TFB1M, DPH2, SCO1, NUP188, CD200R1L, FZD8, LCE2D, RTN4IP1, MSX1, TNFRSF18, GP1BB, COG5, TRIT1, NDUFAF6, DYNLL2, NT5C3A, C7orf33, TIMM17B, PIGM,
SNRK, AP2B1, SACK1E, CDK5RAP2, UNCX, RNASEH2A, TRIM28, SNRPN, FASTKD5, PIGS, NDUFAF7, FBXO11, OR6S1, NDUFA5, SPSB3, DPY19L3, ABHD11, MICU2, PCNT, CCDC24, UNC45A, CHAMP1, NGRN, NDUFA3, PET117,
G6PD, ZNF132, GATB, SEMA7A, RAB37, IFI6, KDM4A, XCL2, PTAR1, KRT14, MRPL2, TSFM, SPMIP8, OR56B4, CEP97, IBA57, EED, ZNF550, FBXO44, MAP1LC3B, RNASEH2C, CIMAP1B, KIAA2013, ZNF713, TBC1D10B,
TMEM82, DMAC1, PUM3, FZR1, HIGD2A, SLC48A1, INIP, CXCL2, LILRA5, CCDC78, DCAF17, MRPL44, SLC25A28, TRMU, RAD51B, WRAP53, OR10H2, ARPC5L, TRIML1, OR10K2, METTL23, SDC2, MRPL13, TPCN1, PHF20,
POLE3, POLG, HPS1, ANKRD11, SLC30A4, CENPO, FEZ2, XAGE2, CXCL13, EZH2, HSPA14, ADAT2, ELMO2, INHA, ARHGAP29, SLC31A1, PCDHGA8, ING5, PDE12, PDS5A, DPH1, DARS2, AASDHPPT, PLEKHM3, MRPS30,
SMG9, OGFOD3, PDSS1, FAM3C, SLC25A22, GLRX3, SCN1B, NDUFB5, SPATC1, ANGPTL8, UNG, OR5B17, ZNF512B, MELK, COA4, MIPEP, HEATR3, TRAM2, LENEP, ORC2, OR2T2, OR8I2, RAD50, CRMP1, TRUB2,
CDIN1, DLD, C1QTNF12, TRMT6, CD40LG, MRPS9, NSMCE4A, HYLS1, GADD45GIP1, CFC1, SERPINB7, LANCL3, AFDN, NME5, TSLIG3B, CYP4F2, ASNS, SEPTIN3, TEDC1, AP2A2, ARHGAP5, SDHA, IDS, SURF2, SPHK2,
NDUFV2, RPIA, NOG, TUBD1, OR5H2, KNTC1, PMVK, ACTR3B, CEP152, OTUD5, RRAGC, ZBTB10, UVRAG, TEDC2, BRCA2, GOT2, CPT1B, MRM2, COX18, TNN, OR8H1, PMM2, PGAP6, CAPN10, ZNF276,
CXCL1, COX10, FUT2, NOA1, KRTAP21-2, AGK, ANXA8L1, TIMMDC1, GET4, IL32, OR2T5, PRMT8, SRARP, PIGV, CCDC12, LDB1, PCSK4, FAM185A, TPSD1, ZNF850, TRNAU1AP, SIRAL1, CBX2, AURKAIP1, ZIC2,
TMEM126B, CLIC2, THAP4, MRPL42, LAMTOR1, FMC1, MRPS2, CPNE7, GSC, KLHL21, ZNF415, CEL, ZNF140

Link: https://depmap.org/portal/cell_line/ACH-000856
